# alae secretion variant WBPhenotype:0000168

Organism: Caenorhabditis elegans
Source: WormEnrichr library RNAi Phenotypes WormBase 2018
Set type: genes associated with a phenotype

Genes (26):
- grd-10 (Ground-like domain-containing protein)
- ptr-4 (SSD domain-containing protein)
- lit-1 (Serine/threonine kinase NLK)
- kin-20 (Casein kinase I isoform delta)
- grd-5 (Ground-like domain-containing protein)
- tim-1 (Protein timeless homolog)
- pop-1 (Protein pop-1)
- grd-8 (Ground-like domain-containing protein)
- qua-1 (Protein qua-1)
- grd-4 (Ground-like domain-containing protein)
- wrt-1 (Warthog protein 1 N-product)
- ptr-23 (SSD domain-containing protein)
- ptr-20 (SSD domain-containing protein)
- grd-2 (Ground-like domain-containing protein)
- wrt-7 (Warthog protein 1)
- Y49E10.4 (protein disulfide-isomerase)
- kin-19 (Casein kinase I isoform alpha)
- ral-1 (small monomeric GTPase)
- wrt-4 (Warthog protein 4 N-product)
- ptr-3 (SSD domain-containing protein)
- hbl-1 (C2H2-type domain-containing protein;Hunchback-like protein)
- ptr-17 (SSD domain-containing protein)
- wrm-1 (Armadillo repeat-containing protein wrm-1)
- hog-1 (HintN domain-containing protein)
- lin-42 (PAS domain-containing protein;Period protein homolog lin-42)
- ptr-1 (SSD domain-containing protein)
